Gene set: ANKRD28
Species: Homo sapiens
Database: Harmonizome dataset Pathway Commons Protein-Protein Interactions
Description: ankyrin repeat domain 28.  (NCBI Entrez Gene Database, 23243)
Link: http://www.ncbi.nlm.nih.gov/gene/23243
Set type: interacting protein
Association: protein-protein associations from low-throughput or high-throughput protein-protein interaction data
Measurement: association by data aggregation

Genes (214):
AAK1, ABCF2, ABRAXAS2, ACACB, ACAD11, ACSL3, AGPAT2, AIP, AKAP8L, ALDH3A2, AMOT, ANK2, ANKFY1, ANKHD1, ANKRD26, ANKRD44, ANKRD50, ANKRD52, AP1B1, AP2A1, AP2A2, AP2M1, APC, ARHGEF2, AURKA,
BCL3, BEND3, BICD1, BICD2, BORA, BRCA1, BTN1A1, C2CD5, CACYBP, CAMK2D, CD164, CEP192, CEP97, CETN1, CETN2, CETN3, CHUK, CNOT1, CNOT10, COPA, CRK, CRLF3, CSNK2B, CTTNBP2NL, CUL1,
DCTPP1, DICER1, DNAAF10, DNAJB1, DNAJC11, DOCK1, DOCK6, DOCK7, DOCK8, DPCD, DST, ECH1, EEF1G, EHMT2, ELP1, ENTR1, EPS15, EPS8, ERLIN2, F7, FABP3, FAM193A, FBF1, FBXO6, FBXW11,
FKBP5, FLNC, FUCA1, GSK3A, GTF3C3, GTF3C4, HACL2, HADHA, HADHB, HECTD1, HNRNPK, HNRNPR, HSPA4, HUWE1, IGBP1, IKBKE, IPO11, IPO7, IPO9, KNTC1, KRI1, KRR1, LATS1, LATS2, LEO1,
LPL, LRCH1, LRCH2, LRCH3, LRPPRC, MAGED1, MAP4K4, MARK1, MARK2, MARK3, MCM6, MOB1A, MOB1B, MOB2, MTMR3, MYOM1, NECAP1, NEK4, NFATC4, NFKB2, NFKBIE, NOTCH2, NOTCH3, NUCLEOLIN, NUDC,
NUP85, OSBPL6, PCBP1, PDCD2, PFDN2, PFDN5, PFDN6, PLEKHG1, PLK1, PPIB, PPM1G, PPP1R9A, PPP1R9B, PPP5C, PPP6C, PPP6R1, PPP6R2, PPP6R3, PRKACA, PRKCI, PRKDC, PTHLH, PTPN14, RAD21, RASSF2,
RASSF5, RASSF8, RBM45, RBM8A, RCN2, REL, RELA, RGPD4, RNF11, RPN1, RUVBL2, SAV1, SEC16A, SGPL1, SH3GLB2, SHC1, SHCBP1, SHKBP1, SHPRH, SIRT7, SKP1, SLC39A7, SLX4IP, SMC1A, SMC3,
SNX18, SPAG9, SRPRA, SRPRB, SRPX, STIP1, STK3, STK38L, STK4, SUMO1, TBK1, TBKBP1, TGM2, TGS1, TIPRL, TMF1, TNKS, TNKS2, TRIM41, TTC1, TTF2, TTN, TUBB6, UACA, UBC,
UBR5, UCHL1, UPF3B, USP10, USP20, USP21, USP44, USP48, USP49, UTRN, WDCP, YARS2, YWHAH, ZNF512B
